GO term: calcium-mediated signaling
Species: Macaca mulatta
Database: Gene Ontology annotations
Description: Any intracellular signal transduction in which the signal is passed on within the cell via calcium ions.
Identifier: GO:0019722
Synonyms: calcium ion signaling; calcium signaling; calcium signalling; calcium-mediated signalling
Parent terms: is a intracellular signaling cassette
Child terms with annotated genes: regulation of cardiac muscle contraction by calcium ion signaling (17); regulation of skeletal muscle contraction by calcium ion signaling (3); CAMKK-AMPK signaling cascade (3); calcineurin-mediated signaling (17)
Aspect: biological process
Evidence codes: IBA biological aspect of ancestor; IEA electronic annotation; ISS sequence or structural similarity

Genes annotated directly (4):
- CCL3 (chemokine (C-C motif) ligand 3): involved in, ISS
- DEFB1 (defensin beta 1): involved in, IEA; ISS
- FCGR3 (Fc gamma receptor III): involved in, ISS
- RCAN2 (regulator of calcineurin 2): involved in, IEA; IBA

Genes annotated directly: involved in, IEA (30):
- ITPR3 (inositol 1,4,5-trisphosphate receptor type 3)
- DGKA (diacylglycerol kinase alpha)
- TRPA1 (transient receptor potential cation channel subfamily A member 1)
- PLCG1 (phospholipase C gamma 1)
- MCOLN3 (mucolipin TRP cation channel 3)
- ITPR2 (inositol 1,4,5-trisphosphate receptor type 2)
- MCOLN2 (mucolipin TRP cation channel 2)
- AGTR1 (angiotensin II receptor type 1)
- FPR2 (formyl peptide receptor 2)
- HTR2B (5-hydroxytryptamine receptor 2B)
- RYR2 (ryanodine receptor 2)
- MCU (mitochondrial calcium uniporter)
- EDN1 (endothelin 1)
- NMUR1 (neuromedin U receptor 1)
- PLCG2 (phospholipase C gamma 2)
- LRRK2 (leucine rich repeat kinase 2)
- PTGDR2 (prostaglandin D2 receptor 2)
- P2RX4 (purinergic receptor P2X 4)
- RYR3 (ryanodine receptor 3)
- TRPM4 (transient receptor potential cation channel subfamily M member 4)
- TNFSF11 (TNF superfamily member 11)
- ITPR1 (inositol 1,4,5-trisphosphate receptor type 1)
- RYR1 (ryanodine receptor 1)
- EDNRB (endothelin receptor type B)
- SPHK1 (sphingosine kinase 1)
- TRPM2 (transient receptor potential cation channel subfamily M member 2)
- MCOLN1 (mucolipin TRP cation channel 1)
- TRPM8 (transient receptor potential cation channel subfamily M member 8)
- PDPK1 (3-phosphoinositide dependent protein kinase 1)
- FKBP1B (FKBP prolyl isomerase 1B)

Genes annotated directly: involved in, IBA (25):
- ACKR2 (atypical chemokine receptor 2)
- ACKR3 (atypical chemokine receptor 3)
- ACKR4 (atypical chemokine receptor 4)
- CCR1 (C-C motif chemokine receptor 1)
- CCR10 (C-C motif chemokine receptor 10)
- CCR2 (C-C motif chemokine receptor 2)
- CCR3 (C-C motif chemokine receptor 3)
- CCR4 (C-C motif chemokine receptor 4)
- CCR7 (C-C motif chemokine receptor 7)
- CCR8 (C-C motif chemokine receptor 8)
- CCR9 (C-C motif chemokine receptor 9)
- CCRL2 (C-C motif chemokine receptor like 2)
- CX3CR1 (C-X3-C motif chemokine receptor 1)
- CXCR1 (C-X-C motif chemokine receptor 1)
- CXCR2 (C-X-C motif chemokine receptor 2)
- CXCR3 (C-X-C motif chemokine receptor 3)
- CXCR4 (C-X-C motif chemokine receptor 4)
- CXCR5 (C-X-C motif chemokine receptor 5)
- CXCR6 (C-X-C motif chemokine receptor 6)
- KSR2 (kinase suppressor of ras 2)
- NCALD (neurocalcin delta)
- PPP1R9A (protein phosphatase 1 regulatory subunit 9A)
- PPP1R9B (protein phosphatase 1 regulatory subunit 9B)
- SAMD14 (sterile alpha motif domain containing 14)
- XCR1 (X-C motif chemokine receptor 1)

Genes annotated directly: involved in, IBA; IEA (7):
CCR5, CCR6, LACRT, LAT2, RCAN1, RCAN3, TPCN2

Further genes annotated to more specific terms (32):
- ADGRB2 (adhesion G protein-coupled receptor B2)
- AKAP5 (A-kinase anchoring protein 5)
- ANK2 (ankyrin 2)
- ATP1B1 (ATPase Na+/K+ transporting subunit beta 1)
- ATP2A2 (ATPase sarcoplasmic/endoplasmic reticulum Ca2+ transporting 2)
- CALM1 (calmodulin 1)
- CALM2 (calmodulin 2)
- CALM3 (calmodulin 3)
- CALML3 (calmodulin like 3)
- CAMKK1 (calcium/calmodulin dependent protein kinase kinase 1)
- CAMKK2 (calcium/calmodulin dependent protein kinase kinase 2)
- CASQ1 (calsequestrin 1)
- CASQ2 (calsequestrin 2)
- CLIC2 (chloride intracellular channel 2)
- FKBP1A (FKBP prolyl isomerase 1A)
- GSTM4 (glutathione S-transferase mu 4)
- JPH1 (junctophilin 1)
- JPH2 (junctophilin 2)
- JPH3 (junctophilin 3)
- JPH4 (junctophilin 4)
- NFAM1 (NFAT activating protein with ITAM motif 1)
- NFAT5 (nuclear factor of activated T cells 5)
- NFATC1 (nuclear factor of activated T cells 1)
- NFATC2 (nuclear factor of activated T cells 2)
- NFATC3 (nuclear factor of activated T cells 3)
- NFATC4 (nuclear factor of activated T cells 4)
- PPP3CA (protein phosphatase 3 catalytic subunit alpha)
- PPP3CB (protein phosphatase 3 catalytic subunit beta)
- PPP3CC (protein phosphatase 3 catalytic subunit gamma)
- PPP3R1 (protein phosphatase 3 regulatory subunit B, alpha)
- PRKAA1 (protein kinase AMP-activated catalytic subunit alpha 1)
- SLC9A1 (solute carrier family 9 member A1)
